# vitiligo

Organism: Rattus norvegicus
Source: Alliance of Genome Resources disease annotations
Evidence codes: IEA electronic annotation

An autoimmune disease that causes depigmentation of patches of skin resulting from loss of function or death of melanoctyes.

Associated genes (33):
- C4a (complement C4A (Rodgers blood group)): implicated via orthology, IEA based on C4A (Hsa)
- Cat (catalase): implicated via orthology, IEA based on CAT (Hsa) | marker via orthology, IEA based on CAT (Hsa)
- Comt (catechol-O-methyltransferase): implicated via orthology, IEA based on COMT (Hsa)
- Ctla4 (cytotoxic T-lymphocyte-associated protein 4): implicated via orthology, IEA based on CTLA4 (Hsa)
- Esr1 (estrogen receptor 1): implicated via orthology, IEA based on ESR1 (Hsa)
- Foxd3 (forkhead box D3): implicated via orthology, IEA based on FOXD3 (Hsa)
- Hgf (hepatocyte growth factor): implicated via orthology, IEA based on HGF (Hsa)
- Hspa1a (heat shock protein family A (Hsp70) member 1A): implicated via orthology, IEA based on HSPA1A (Hsa)
- Ifng (interferon gamma): implicated via orthology, IEA based on IFNG (Hsa)
- Il13 (interleukin 13): marker via orthology, IEA based on IL13 (Hsa)
- Il17a (interleukin 17A): marker via orthology, IEA based on IL17A (Hsa)
- Il1a (interleukin 1 alpha): marker via orthology, IEA based on IL1A (Hsa)
- Il2 (interleukin 2): marker via orthology, IEA based on IL2 (Hsa)
- Il4 (interleukin 4): marker via orthology, IEA based on IL4 (Hsa)
- Mbl2 (mannose binding lectin 2): implicated via orthology, IEA based on MBL2 (Hsa)
- Myg1 (MYG1 exonuclease): implicated via orthology, IEA based on MYG1 (Sce)
- Ncstn (nicastrin): implicated via orthology, IEA based on ncstn (Dre)
- Nlrp1a (NLR family, pyrin domain containing 1A): implicated via orthology, IEA based on NLRP1 (Hsa)
- Nlrp1b (NLR family, pyrin domain containing 1B): implicated via orthology, IEA based on NLRP1 (Hsa)
- Psmb9 (proteasome 20S subunit beta 9): implicated via orthology, IEA based on PSMB9 (Hsa)
- Ptpn22 (protein tyrosine phosphatase, non-receptor type 22): implicated via orthology, IEA based on PTPN22 (Hsa)
- RT1-B (RT1 class II, locus B): implicated via orthology, IEA based on HLA-DQB1 (Hsa)
- RT1-Ba (RT1 class II, locus Ba): implicated via orthology, IEA based on HLA-DQA1 (Hsa)
- RT1-Bb (RT1 class II, locus Bb): implicated via orthology, IEA based on HLA-DQB1 (Hsa)
- RT1-Db1 (RT1 class II, locus Db1): implicated via orthology, IEA based on HLA-DRB1 (Hsa)
- RT1-Db2 (RT1 class II, locus Db2): implicated via orthology, IEA based on HLA-DRB1 (Hsa)
- Sod2 (superoxide dismutase 2): implicated via orthology, IEA based on SOD2 (Hsa)
- Tgfb1 (transforming growth factor, beta 1): marker via orthology, IEA based on TGFB1 (Hsa)
- Tlr2 (toll-like receptor 2): implicated via orthology, IEA based on TLR2 (Hsa)
- Tlr4 (toll-like receptor 4): implicated via orthology, IEA based on TLR4 (Hsa)
- Tnf (tumor necrosis factor): marker via orthology, IEA based on TNF (Hsa)
- Tyr (tyrosinase): implicated via orthology, IEA based on TYR (Hsa)
- Vdr (vitamin D receptor): implicated via orthology, IEA based on VDR (Hsa)

Further genes annotated to more specific terms (1):
Dstyk

Identifier: DOID:12306
Synonyms: SLEV1; vitiligo-related systemic lupus erythematosus; VTLG
Parent terms: is a autoimmune disease of skin and connective tissue; is a Hypopigmentation
Child terms with annotated genes: hereditary spastic paraplegia 23 (1)
